# TG(22:5(4Z,7Z,10Z,13Z,16Z)/18:4(6Z,9Z,12Z,15Z)/18:4(6Z,9Z,12Z,15Z))

Organism: Homo sapiens
Source: Harmonizome dataset HMDB Metabolites of Enzymes
Set type: metabolite
Association: protein-metabolite associations by manual literature curation
Measurement: association by literature curation

Genes (34):
APOA1, APOA4, APOA5, APOB, APOC3, APOE, CD36, CEL, CES1, CETP, CPT1A, CPT1B, CPT2, DGAT1, DGAT2, LIPA, LIPC, LIPE, LIPF, LIPG, LPL, MGLL, MOGAT1, MOGAT2, MOGAT3,
MTTP, P4HB, PLB1, PNLIP, PNLIPRP1, PNLIPRP2, PNPLA3, PNPLA4, SLC27A1

Link: http://www.hmdb.ca/metabolites/HMDB55103
